Gene class: Favorable prognostic genes in Kidney Chromophobe (TCGA)
Species: Homo sapiens
Database: Human Protein Atlas

Genes (61):
- ABCC10 (ATP binding cassette subfamily C member 10): (potential, p 4.58e-4)
- ABHD16B (abhydrolase domain containing 16B): (potential, p 4.16e-4)
- ANKRD65 (ankyrin repeat domain 65): (potential, p 3.05e-4)
- BDKRB2 (bradykinin receptor B2): (potential, p 3.26e-4)
- BEX4 (brain expressed X-linked 4): (potential, p 9.53e-4)
- CCDC102A (coiled-coil domain containing 102A): (potential, p 8.21e-4)
- CDH16 (cadherin 16): (potential, p 1.72e-5)
- CEBPD (CCAAT enhancer binding protein delta): (potential, p 9.19e-4)
- CHKB (choline kinase beta): (potential, p 8.44e-4)
- CLDN3 (claudin 3): (potential, p 8.51e-6)
- CMTM4 (CKLF like MARVEL transmembrane domain containing 4): (potential, p 1.74e-4)
- DNM3 (dynamin 3): (potential, p 4.75e-4)
- DUSP5 (dual specificity phosphatase 5): (potential, p 5.71e-5)
- ECI1 (enoyl-CoA delta isomerase 1): (potential, p 5.89e-4)
- EEIG1 (estrogen-induced osteoclastogenesis regulator 1): (potential, p 1.15e-4)
- EMC10 (ER membrane protein complex subunit 10): (potential, p 8.69e-4)
- EMC8 (ER membrane protein complex subunit 8): (potential, p 3.69e-4)
- F7 (coagulation factor VII): (potential, p 3.40e-5)
- FAM20C (FAM20C golgi associated secretory pathway kinase): (potential, p 8.81e-6)
- FBXL16 (F-box and leucine rich repeat protein 16): (potential, p 6.17e-4)
- GPX2 (glutathione peroxidase 2): (potential, p 5.24e-4)
- IL20RA (interleukin 20 receptor subunit alpha): (potential, p 1.02e-4)
- LATS2 (large tumor suppressor kinase 2): (potential, p 8.96e-4)
- LGI4 (leucine rich repeat LGI family member 4): (potential, p 6.36e-4)
- MGMT (O-6-methylguanine-DNA methyltransferase): (potential, p 9.76e-4)
- MRPS12 (mitochondrial ribosomal protein S12): (potential, p 6.04e-4)
- MT-CO1 (mitochondrially encoded cytochrome c oxidase I): (potential, p 4.32e-5)
- MT-CO3 (mitochondrially encoded cytochrome c oxidase III): (potential, p 7.95e-5)
- MT-ND1 (mitochondrially encoded NADH dehydrogenase 1): (potential, p 7.45e-6)
- MT-ND2 (mitochondrially encoded NADH dehydrogenase 2): (potential, p 8.78e-4)
- MT-ND4 (mitochondrially encoded NADH dehydrogenase 4): (potential, p 1.08e-4)
- MUC1 (mucin 1, cell surface associated): (potential, p 8.45e-4)
- NHLRC4 (NHL repeat containing 4): (potential, p 7.20e-4)
- P2RY8 (P2Y receptor family member 8): (potential, p 2.79e-5)
- PAX2 (paired box 2): (potential, p 6.48e-4)
- PAXX (PAXX non-homologous end joining factor): (potential, p 5.38e-4)
- PNPLA7 (patatin like domain 7, lysophospholipase): (potential, p 1.13e-5)
- PRPF39 (pre-mRNA processing factor 39): (potential, p 4.10e-4)
- PRR35 (proline rich 35): (potential, p 8.23e-4)
- RAPGEF3 (Rap guanine nucleotide exchange factor 3): (potential, p 4.91e-5)
- RASD1 (ras related dexamethasone induced 1): (potential, p 4.56e-4)
- RASIP1 (Ras interacting protein 1): (potential, p 3.29e-4)
- RHCG (Rh family C glycoprotein): (potential, p 1.71e-4)
- RILP (Rab interacting lysosomal protein): (potential, p 1.87e-4)
- ROGDI (rogdi atypical leucine zipper): (potential, p 1.95e-4)
- SFRP1 (secreted frizzled related protein 1): (potential, p 9.75e-5)
- SFTPD (surfactant protein D): (potential, p 7.92e-5)
- SLC6A17 (solute carrier family 6 member 17): (potential, p 9.08e-6)
- SLCO3A1 (solute carrier organic anion transporter family member 3A1): (potential, p 2.46e-4)
- SMTNL2 (smoothelin like 2): (potential, p 5.31e-4)
- SOX8 (SRY-box transcription factor 8): (potential, p 7.47e-4)
- SPNS2 (SPNS lysolipid transporter 2, sphingosine-1-phosphate): (potential, p 2.09e-4)
- SST (somatostatin): (potential, p 2.22e-4)
- TACSTD2 (tumor associated calcium signal transducer 2): (potential, p 7.73e-5)
- TMEM125 (transmembrane protein 125): (potential, p 3.30e-4)
- TMEM233 (transmembrane protein 233): (potential, p 8.27e-5)
- TMEM238 (transmembrane protein 238): (potential, p 1.47e-5)
- TRIM8 (tripartite motif containing 8): (potential, p 2.47e-5)
- TSPYL5 (TSPY like 5): (potential, p 7.30e-5)
- UNC13C (unc-13 homolog C): (potential, p 4.59e-4)
- ZFP36 (ZFP36 zinc finger CCCH-type): (potential, p 8.64e-6)
